GO term: regulation of synaptic assembly at neuromuscular junction
Species: Danio rerio
Database: Gene Ontology annotations
Description: Any process that modulates the frequency, rate or extent of synaptic assembly at neuromuscular junctions.
Identifier: GO:0008582
Parent terms: is a regulation of developmental growth; is a regulation of synapse assembly; is a regulation of neuromuscular junction development
Regulates: regulates synaptic assembly at neuromuscular junction
Child terms with annotated genes: positive regulation of synaptic assembly at neuromuscular junction (1)
Aspect: biological process
Evidence codes: IBA biological aspect of ancestor

Genes annotated directly (3):
- lin7a (lin-7 cell polarity scaffold A): involved in, IBA
- mycbp2 (MYC binding protein 2): involved in, IBA
- pdzd11 (PDZ domain containing 11): involved in, IBA

Further genes annotated to more specific terms (1):
tncb
